Organism: Mus musculus
Source: miEAA, GO Annotations indirect mature

microRNAs (52):
mmu-miR-466q, mmu-miR-511-3p, mmu-miR-136-5p, mmu-miR-669f-3p, mmu-miR-324-3p, mmu-miR-665-3p, mmu-miR-466p-5p, mmu-miR-302d-3p, mmu-miR-24-3p, mmu-miR-3074-1-3p, mmu-miR-19b-3p, mmu-miR-1187, mmu-miR-105, mmu-miR-541-5p, mmu-miR-1198-5p, mmu-miR-302a-3p, mmu-miR-466a-5p, mmu-miR-10b-5p, mmu-miR-669c-3p, mmu-miR-466e-5p, mmu-miR-466f-3p, mmu-miR-329-3p, mmu-miR-294-3p, mmu-miR-1195, mmu-miR-690,
mmu-miR-292a-5p, mmu-miR-466i-3p, mmu-miR-339-5p, mmu-miR-466g, mmu-miR-546, mmu-miR-10a-5p, mmu-miR-3082-5p, mmu-miR-5110, mmu-miR-3089-5p, mmu-miR-208a-5p, mmu-miR-743a-3p, mmu-miR-302b-3p, mmu-miR-290a-5p, mmu-miR-362-3p, mmu-miR-149-5p, mmu-miR-291a-3p, mmu-miR-295-3p, mmu-miR-804, mmu-miR-706, mmu-miR-1946a, mmu-miR-124-3p, mmu-miR-693-3p, mmu-miR-467f, mmu-miR-664-3p, mmu-miR-1930-5p,
mmu-miR-743b-3p, mmu-miR-9-5p

microRNA set: suppression of viral release by host (GO:0044790)
